Organism: Homo sapiens
Source: Alliance of Genome Resources disease annotations
Evidence codes: IAGP association of genotype and phenotype

Associated genes (1):
- PIGB (phosphatidylinositol glycan anchor biosynthesis class B): implicated, IAGP

Disease: developmental and epileptic encephalopathy 80
A developmental and epileptic encephalopathy characterized by onset in the first year of life of refractory seizures, severe global developmental delay, and defective synthesis of glycosylphosphatidylinositol that has material basis in homozygous or compound heterozygous mutation in the PIGB gene on chromosome 15q21.3.
Identifier: DOID:0112216
Synonyms: DEE80; early infantile epileptic encephalopathy 80; EIEE80; glycophosphatidylinositol biosynthesis defect 20; glycosylphosphatidylinositol biosynthesis defect 20; GPIBD20
Parent terms: is a early infantile epileptic encephalopathy; is a autosomal recessive disease; is a developmental and epileptic encephalopathy; is a Glycosylphosphatidylinositol Deficiency
